Deep Vein Thrombosis
Homo sapiens, Enrichr library DisGeNET

Set type: genes associated with a disease
Resource: https://www.disgenet.org

Genes (109):
A2M ABO ACE ACSF2 ADAMTS13 AKT1 APC ARHGEF7 ASCC1 ATP1B1 C20orf181 CAD CBS CCDC181 CD40 CELF1 COX8A CPB2 CRP CSF2 CXCR2 CYP2B6 CYP2C9 CYP4V2 DCAF7
EPO F11 F11-AS1 F13A1 F13B F2 F3 F5 F7 F8 F9 FGA FGB FGG FNBP4 FTO FUNDC2 FURIN GGT1 GORASP1 HABP2 HAMP HLA-DPB1 IL17A IL1R2
IL6 ITGB3 JAK2 KBTBD4 KDR KLKB1 KNG1 LINC00970 LIPG LPA MIR483 MMP9 MTHFR MTR MTRR MYBPC3 NFKB1 NME7 NOS3 NUP160 PC PECAM1 PIGM PLAT PLAU
PLG PRH1 PRH2 PRKRA PROC PROCR PROS1 PTGIR PTPRJ RBBP6 RELA REN SELL SELP SERPINA10 SERPINA5 SERPINB2 SERPINC1 SERPIND1 SERPINE1 SLC44A2 SPI1 STKLD1 SURF4 SYT1
TFPI THBD TNFRSF1A TSPAN15 VKORC1 VWF WG WNK1 ZNF415
